Phenotype: Papillary dermal edema
Species: Homo sapiens
Database: Human Phenotype Ontology gene annotations
Description: Swelling due to fluid acculuation of the papillary dermis.
Identifier: HP:6000263
Parent terms: is a Abnormal dermis morphology

Genes with this phenotype in their diseases (2):
- IRF4 (interferon regulatory factor 4): immunodeficiency 131 (OMIM:621097, 1/1)
- SAMHD1 (SAM and HD domain containing deoxynucleoside triphosphate triphosphohydrolase 1): chilblain lupus 2 (OMIM:614415, 1/1)
